Organism: Mus musculus
Source: MSigDB 2026.2.Mm, Mammalian Phenotype Ontology

Members (13):
Rpl24 Irs2 Myd88 Yap1 Vsx2 Fign Tlr4 Trp53bp2 E2f1 Ticam1 Mab21l2 Crx Eml1

Gene list: MP_ABNORMAL_RETINA_PROGENITOR_CELL_MORPHOLOGY
any structural anomaly of the cells that give rise to the various cells of the retina
Exact source: MP:0006071
